# glyoxylate reductase (NADPH) activity

Organism: Mus musculus
Source: Gene Ontology annotations
Aspect: molecular function
Evidence codes: IBA biological aspect of ancestor; IEA electronic annotation; ISO sequence orthology

Catalysis of the reaction: glycolate + NADP+ = glyoxylate + NADPH + H+.

Genes annotated directly (1):
- Grhpr (glyoxylate reductase/hydroxypyruvate reductase): enables, IEA; IBA; ISO

Identifier: GO:0030267
Parent terms: is a glyoxylate reductase activity
